Set: TG(18:0/20:2n6/24:1(15Z))
Species: Homo sapiens
Database: Harmonizome dataset HMDB Metabolites of Enzymes
Link: http://www.hmdb.ca/metabolites/HMDB45138
Set type: metabolite
Association: protein-metabolite associations by manual literature curation
Measurement: association by literature curation

Genes (34):
- APOA1 (apolipoprotein A1)
- APOA4 (apolipoprotein A4)
- APOA5 (apolipoprotein A5)
- APOB (apolipoprotein B)
- APOC3 (apolipoprotein C3)
- APOE (apolipoprotein E)
- CD36 (CD36 molecule (CD36 blood group))
- CEL (carboxyl ester lipase)
- CES1 (carboxylesterase 1)
- CETP (cholesteryl ester transfer protein)
- CPT1A (carnitine palmitoyltransferase 1A)
- CPT1B (carnitine palmitoyltransferase 1B)
- CPT2 (carnitine palmitoyltransferase 2)
- DGAT1 (diacylglycerol O-acyltransferase 1)
- DGAT2 (diacylglycerol O-acyltransferase 2)
- LIPA (lipase A, lysosomal acid type)
- LIPC (lipase C, hepatic type)
- LIPE (lipase E, hormone sensitive type)
- LIPF (lipase F, gastric type)
- LIPG (lipase G, endothelial type)
- LPL (lipoprotein lipase)
- MGLL (monoglyceride lipase)
- MOGAT1 (monoacylglycerol O-acyltransferase 1)
- MOGAT2 (monoacylglycerol O-acyltransferase 2)
- MOGAT3 (monoacylglycerol O-acyltransferase 3)
- MTTP (microsomal triglyceride transfer protein)
- P4HB (prolyl 4-hydroxylase subunit beta)
- PLB1 (phospholipase B1)
- PNLIP (pancreatic lipase)
- PNLIPRP1 (pancreatic lipase related protein 1)
- PNLIPRP2 (pancreatic lipase related protein 2 (gene/pseudogene))
- PNPLA3 (patatin like domain 3, 1-acylglycerol-3-phosphate O-acyltransferase)
- PNPLA4 (patatin like domain 4, phospholipase and triacylglycerol lipase)
- SLC27A1 (solute carrier family 27 member 1)
